Organism: Homo sapiens
Source: Gene Ontology annotations (part 7 of 9)
Aspect: cellular component
Further genes annotated only to more specific terms: 5567
Evidence codes: EXP inferred from experiment; HDA high-throughput direct assay; IBA biological aspect of ancestor; IC inferred by curator; IDA direct assay; IEA electronic annotation; IGI genetic interaction; IMP mutant phenotype; IPI physical interaction; ISO sequence orthology; ISS sequence or structural similarity; NAS non-traceable author statement; TAS traceable author statement

Genes annotated directly, continued:
- SEPTIN9: located in, TAS PMID:10339604
- SERBP1: is active in, IBA | located in, EXP PMID:12505151; IDA PMID:16879614; EXP PMID:28695742; IEA
- SERGEF: is active in, IBA | located in, IDA PMID:10571079; IEA
- SERPINB1: located in, EXP PMID:23269243; IEA
- SERPINB12: located in, NAS PMID:11604408; IEA
- SERPINB13: located in, IDA PMID:12809493; IEA
- SERPINB3: located in, IDA (part of hepatocyte) PMID:20527027; IEA
- SERPINB5: located in, IDA PMID:16049006; IEA
- SERPINB6: is active in, IBA | located in, IDA (part of mast cell; part of macrophage) PMID:14670919; IDA PMID:17761692; IDA PMID:20451170; IEA
- SERPINB9: is active in, IBA | located in, IDA (part of cytotoxic T cell) PMID:11463822; IDA (part of mast cell) PMID:15739160; IEA
- SERTAD2: is active in, IBA | located in, IDA PMID:16098148; IEA
- SERTM2: located in, IDA PMID:40108406; IEA
- SESN1: located in, IDA PMID:15105503; IEA
- SESN2: located in, IDA; IDA PMID:15105503; IEA
- SESN3: located in, IDA PMID:25263562; IEA
- SET: located in, IDA PMID:11909973; IDA PMID:12524539
- SETD1A: located in, IDA PMID:38003223; IEA
- SETD1B: located in, IDA PMID:38003223; IEA
- SETD2: is active in, IC PMID:36359729
- SETD3: located in, EXP PMID:28442573; IDA PMID:30626964; IEA
- SETDB1: is active in, IDA PMID:26405197 | located in, IMP PMID:27732843; IEA
- SETSIP: located in, IDA PMID:22869753; IEA
- SETX: located in, IDA PMID:17562789; IDA PMID:21576111; IEA
- SFN: is active in, IBA | located in, IDA PMID:24124604; EXP PMID:37797010; IDA PMID:41511042; IEA
- SFPQ: located in, EXP PMID:19439179; IEA
- SFRP4: is active in, IBA | located in, IDA PMID:11793365; IDA PMID:14760084; IDA PMID:18938133
- SFTA3: located in, IDA PMID:24743970; EXP PMID:29955092; IEA
- SGSM1 (small G protein signaling modulator 1): located in, EXP PMID:22637480; ISS; IEA
- SGSM2: located in, IDA PMID:26620560; IEA
- SGSM3: located in, EXP PMID:15849434; IEA
- SGTA: located in, IDA; IDA PMID:16580629; IEA
- SH2B2: located in, IDA PMID:9989826; IEA
- SH2D1A: located in, IDA PMID:9774102; IEA
- SH2D2A: is active in, IBA | located in, TAS PMID:9468509; IEA
- SH2D3C: located in, EXP PMID:12432078; EXP PMID:17174122; IEA
- SH3BGRL: located in, TAS PMID:16130169
- SH3BP4: is active in, IBA | located in, IDA PMID:22575674
- SH3BP5: located in, TAS PMID:9571151
- SH3GL1: located in, IDA PMID:25468996; IEA
- SH3GLB1: located in, IDA PMID:11161816; IDA PMID:25468996; IEA
- SH3GLB2: located in, IDA PMID:11161816; IDA PMID:25468996; IEA
- SH3KBP1: located in, IDA PMID:20221403; IDA PMID:25468996; IEA
- SHFL: located in, IDA PMID:26735137; EXP PMID:32150556; IEA
- SHMT1: located in, IDA PMID:17446168; IEA
- SHMT2: located in, IDA PMID:19513116; IDA PMID:24075985; IPI PMID:31253574; IEA
- SHOC2: is active in, IBA | located in, IDA PMID:19684605; IDA PMID:25137548; IPI PMID:35831509; NAS PMID:9618511; 1 more
- SHQ1: is active in, IBA | located in, IDA PMID:19383767
- SHTN1 (shootin 1): is active in, IBA | located in, IDA PMID:25468996
- SIAH1: is active in, IBA | located in, TAS PMID:9334332; IEA
- SIAH2 (siah E3 ubiquitin protein ligase 2): is active in, IBA | located in, TAS PMID:10207103; EXP PMID:19224863; EXP PMID:22878263; IEA
- SIK1: is active in, IBA | located in, IDA PMID:16306228; EXP PMID:29211348; ISS; IEA
- SIK3: is active in, IBA | located in, EXP PMID:16306228; IEA
- SIKE1: located in, EXP PMID:16281057; IEA
- SIMC1: located in, IDA PMID:23707407; IEA
- SIRAL1: located in, IDA PMID:41249820
- SIRT1 (sirtuin 1): located in, IDA PMID:20027304; EXP PMID:21987377
- SIRT2: located in, IDA PMID:12697818; IDA PMID:15213244; IDA PMID:16079181; IDA PMID:16648462; 7 more
- SIRT7: is active in, IC PMID:28147277 | located in, EXP PMID:11953824; IEA
- SIVA1: located in, IDA PMID:12011449; IDA PMID:14739602; IEA
- SKAP1: is active in, IBA | located in, IDA PMID:11909961; EXP PMID:9671755; IEA
- SKIC2: located in, NAS PMID:16024656; IEA
- SKIC3: located in, IDA PMID:16024656; NAS PMID:16024656; IEA
- SKIC8 (SKI8 subunit of superkiller complex): located in, IDA PMID:16024656; NAS PMID:16024656; IDA PMID:18445686; IEA
- SKIL: is active in, IBA | located in, IDA (part of epithelial cell) PMID:16109768; IDA PMID:19538364
- SKOR2: is active in, IBA | located in, IDA PMID:16200078; IEA
- SKP1: is active in, IC PMID:29997255; IBA | located in, IDA PMID:18929646; IDA PMID:21378169
- SKP2: located in, EXP PMID:22770219; IEA
- SLA2: located in, TAS PMID:11696592; IEA
- SLBP: is active in, IBA | located in, EXP PMID:12588979; IDA PMID:15829567; NAS PMID:23286197; IEA
- SLC11A2: located in, IDA PMID:11891802; IDA PMID:18419598
- SLC17A3: located in, IDA PMID:20810651
- SLC25A17 (solute carrier family 25 member 17): located in, EXP PMID:14709540; IEA
- SLC26A7: located in, IDA PMID:16524946
- SLC2A13: located in, IEA; ISS PMID:19607714
- SLC30A1: located in, IDA (part of keratinocyte) PMID:18158319; IDA PMID:32776265; IEA
- SLC30A2 (solute carrier family 30 member 2): located in, IDA PMID:17349999
- SLC30A3: located in, IDA PMID:17349999
- SLC30A4: located in, IDA PMID:17349999; IEA
- SLC30A7 (solute carrier family 30 member 7): located in, IDA PMID:17349999; IEA
- SLC38A2: located in, IDA (part of fibroblast) PMID:15581851
- SLC40A1 (solute carrier family 40 member 1): located in, TAS PMID:10747949
- SLC52A3: located in, EXP PMID:29428966; IDA PMID:29428966; IEA
- SLC5A5: located in, IDA PMID:18372236; IEA
- SLC67A1: located in, IDA PMID:16314844
- SLC6A3: located in, TAS PMID:10823899
- SLC9A1: located in, IDA PMID:21553168
- SLFN13: located in, IDA PMID:29563550; IEA
- SLFN14: located in, IDA PMID:26280575
- SLIT2: located in, IDA PMID:18566128
- SLK: is active in, IBA | located in, IDA PMID:18287541; IDA PMID:26094769; IEA
- SLMAP: is active in, IDA PMID:29063833
- SLU7 (spliceosome associated SLU7): located in, EXP PMID:15728250; IDA PMID:21122810; IEA
- SMAD1: located in, EXP PMID:15647271; EXP PMID:9335504; IDA PMID:9389648; ISS (part of liver); 1 more
- SMAD2: located in, IDA PMID:12411310; EXP PMID:16751101; EXP PMID:19289081; IDA PMID:21145499; 4 more
- SMAD3: located in, IDA PMID:12446380; EXP PMID:15799969; EXP PMID:16156666; EXP PMID:16751101; 9 more
- SMAD4: located in, IDA PMID:12161428; EXP PMID:15799969; EXP PMID:17327236; IDA PMID:9311995; 2 more
- SMAD5: located in, EXP PMID:16516194; EXP PMID:28675158; EXP PMID:9442019; ISS (part of liver); 1 more
- SMAD6: is active in, IDA PMID:21897371; IDA PMID:33667543 | located in, TAS PMID:19018011; IEA
- SMAD7: located in, IDA PMID:11278251; IDA PMID:12151385; EXP PMID:14657019; EXP PMID:16601693; 3 more
- SMAD9: located in, ISS (part of liver); IEA
- SMARCC1 (SWI/SNF related BAF chromatin remodeling complex subunit C1): located in, IDA PMID:28753627; IEA
- SMARCD3: located in, IDA PMID:17363140
- SMC2: located in, IDA PMID:10958694; IDA PMID:12589063; IEA
- SMCR8: located in, IDA PMID:27193190; NAS PMID:27617292; IDA PMID:28195531; IEA
- SMG1: located in, IDA PMID:14636577; IDA PMID:15175154; IEA
- SMG5: located in, IDA PMID:14636577; IEA
- SMG6: located in, IDA PMID:14636577
- SMG7: located in, IDA PMID:14636577; IEA
- SMILR: located in, IDA (existence overlaps inflammatory response; existence overlaps cell population proliferation) PMID:27052414
- SMIM45: located in, IDA PMID:36593289; IEA
- SMN1: located in, IDA PMID:11283611; IDA PMID:17068332; EXP PMID:8670859; IDA PMID:9845364; 1 more
- SMOX: is active in, IBA | located in, IDA PMID:18422650; IEA
- SMURF1: is active in, IDA PMID:21897371; IBA | located in, IDA PMID:11278251; IDA PMID:12151385; IDA PMID:21572392; IEA
- SMURF2: is active in, IDA PMID:21897371; IBA | located in, EXP PMID:12717440; IEA
- SMYD2: located in, IDA PMID:24880080; ISS; IEA
- SMYD4: is active in, IBA | located in, IDA PMID:38438251; ISS; IEA
- SMYD5: is active in, IDA PMID:39048817; IDA PMID:39103523 | located in, IEA
- SNAI1: located in, IDA PMID:15448698; EXP PMID:15833848; IDA PMID:19955572; IDA PMID:24209753; 2 more
- SNAP23: located in, IDA (part of parathyroid gland) PMID:18457912
- SNAP25: located in, IDA PMID:24327345; ISS; IEA
- SNAP29: located in, EXP PMID:23217709; IDA PMID:25468996; IEA
- SNCA: is active in, IBA | located in, IDA PMID:12406186; IDA PMID:12958153; IDA PMID:15863497; IDA PMID:16959795; 10 more
- SNCAIP: located in, TAS PMID:10319874; IDA PMID:14506261; IEA
- SNCG: is active in, IBA | located in, IDA PMID:17222866; IEA
- SND1: located in, EXP PMID:14508492; EXP PMID:17081065; IEA
- SNF8: located in, IDA PMID:22978549; IDA PMID:23171048; IEA
- SNN: located in, IDA PMID:16246365
- SNPH: located in, IDA PMID:15459722
- SNTB2 (syntrophin beta 2): located in, IDA PMID:19786618
- SNTG1: located in, IDA PMID:15485858
- SNUPN: located in, EXP PMID:12095920; EXP PMID:38413582; EXP PMID:9670026; IEA
- SNX1: located in, IDA PMID:11279102
- SNX11: located in, IDA PMID:26818531; IEA
- SNX17: located in, EXP PMID:11237770; EXP PMID:21512128; IEA
- SNX19: located in, IDA PMID:19877062; IEA
- SNX2: located in, IDA PMID:11279102
- SNX3: located in, IDA PMID:11279102
- SNX4: located in, IDA PMID:11279102
- SNX6: located in, IDA PMID:11279102; IDA PMID:20830743; IEA
- SNX9 (sorting nexin 9): located in, IDA PMID:18388313; IEA
- SOCS1: located in, TAS PMID:9202126
- SOCS2: located in, NAS PMID:9727029; IEA
- SOCS6: located in, TAS PMID:9344848
- SOCS7: is active in, IDA PMID:17803907 | located in, EXP PMID:15242778; IEA
- SOD1: located in, IDA PMID:11527942; IDA PMID:1332049; IDA PMID:17077646; IDA PMID:17504823; 6 more
- SOS1: located in, IDA PMID:17515907
- SOX10: located in, EXP PMID:12138193; IEA
- SOX13: located in, IDA PMID:10871192; IEA
- SOX2: located in, IDA PMID:18027866; ISS; IEA
- SOX30: located in, IDA PMID:29739711; IEA
- SOX4: is active in, IEA | located in, IDA PMID:17875931
- SOX7: located in, IDA PMID:18819930; IEA
- SP100: located in, IDA PMID:17245429; IDA PMID:9412458; IEA
- SP7: located in, IDA PMID:18471237; IEA
- SPA17: is active in, IBA | located in, IDA PMID:18421703; IEA
- SPAG1: located in, IDA PMID:16983343; IEA
- SPAG5: located in, IDA PMID:27462074; IEA
- SPANXA1: located in, TAS PMID:10906052; IEA
- SPARC: located in, IDA (part of osteocyte) PMID:11856645; IDA (part of urinary bladder) PMID:15389586; IDA (part of stromal cell) PMID:3400777
- SPART: located in, IDA PMID:19580544; IEA
- SPAST: is active in, IBA | located in, IDA PMID:16026783; IDA PMID:19000169; EXP PMID:20200447; IDA PMID:21545838; 3 more
- SPATA13: located in, IDA PMID:19151759; IEA
- SPATA18: located in, IDA PMID:21264221; IDA PMID:21264228
- SPATA2 (spermatogenesis associated 2): is active in, IBA | located in, IDA PMID:10222154; EXP PMID:11079456; IEA
- SPATC1L: located in, IDA PMID:31429579; IEA
- SPEF1: located in, IDA PMID:31473225; IEA
- SPEF2: located in, ISS; IEA | part of, ISS
- SPG11: is active in, IBA | located in, IDA PMID:21545838; IEA
- SPHK1 (sphingosine kinase 1): located in, EXP PMID:14575709; IDA PMID:15623571; IDA PMID:19854831; IDA PMID:21075214; 2 more
- SPHK2: located in, EXP PMID:12954646; EXP PMID:16103110; IDA PMID:16103110; IDA PMID:17635916; 3 more
- SPIB (Spi-B transcription factor): located in, EXP PMID:12393575; TAS PMID:8670269; IEA
- SPIN4: located in, IDA PMID:36927955; IEA
- SPINK5 (serine peptidase inhibitor Kazal type 5): located in, IDA PMID:12915442
- SPINT1: located in, EXP PMID:28710277; IEA
- SPINT2: located in, IDA PMID:11606055; EXP PMID:28710277; IEA
- SPMIP5 (sperm microtubule inner protein 5): located in, EXP PMID:25609838; IEA
- SPMIP6 (sperm microtubule inner protein 6): located in, EXP PMID:15242845; IEA
- SPMIP9: is active in, IBA | located in, IDA PMID:26168773; IEA
- SPOP (speckle type BTB/POZ protein): is active in, IBA | located in, EXP PMID:38018242; IEA
- SPRED2 (sprouty related EVH1 domain containing 2): located in, EXP PMID:15580519; IEA
- SPRR1B: located in, TAS PMID:1438308; IEA
- SPRR2A: located in, IDA PMID:16639001
- SPRR2D: located in, IDA PMID:16639001; IDA PMID:3133554; IEA
- SPRR2E: located in, IDA PMID:3133554; IEA
- SPRY4: located in, EXP PMID:12027893; IDA PMID:15584898; IEA
- SPTBN1: located in, IDA PMID:9537418
- SPTBN4: located in, IDA PMID:11294830; IEA
- SPTBN5: located in, IDA PMID:23704327; IEA
- SQSTM1: is active in, IC PMID:31281713 | located in, IDA PMID:20168092
- SRA1: located in, EXP PMID:12565891; IDA PMID:24486609; IDA PMID:27086651; IEA
- SRARP: is active in, IBA | located in, IDA PMID:22341523
- SRBD1: located in, EXP PMID:38169523; IEA
- SRC: located in, IDA PMID:16441665; IEA
- SRCIN1: is active in, IBA | located in, IDA PMID:19146815; ISS; IEA
- SREBF2: located in, IDA PMID:12941800; IDA PMID:19098903; IEA
- SRF (serum response factor): located in, TAS PMID:15180964; IEA
- SRI: located in, TAS PMID:16130169; TAS PMID:9668070; IEA
- SRMS: located in, IDA PMID:23822091; IDA PMID:29496907; IEA
- SRP14: located in, TAS PMID:8196634; IEA
- SRP19: located in, EXP PMID:10618370; EXP PMID:11682607; IEA
- SRP54: located in, IDA PMID:10618370; EXP PMID:14729963; EXP PMID:29914977; IEA
- SRP68: located in, EXP PMID:10618370; IEA
- SRP72: located in, EXP PMID:22541560; IEA
- SRPK1: is active in, IBA | located in, IDA PMID:11509566; IDA PMID:28076779; IEA
- SRPK2: is active in, IBA | located in, EXP PMID:21056976; EXP PMID:21157427; IDA PMID:28076779; IDA PMID:9472028; 1 more
- SRPK3: is active in, IBA | located in, IDA PMID:39073169; IEA
- SRPRB: located in, IDA PMID:19664239
- SRPX2: located in, IDA PMID:19065654; IDA PMID:9864177; IEA
- SRR: is active in, IBA | located in, IDA PMID:16314870
- SRSF1: located in, EXP PMID:12215544; EXP PMID:20308322; IDA PMID:24449914; EXP PMID:9420331; 1 more
- SRSF10: is active in, IBA | located in, NAS PMID:11684676; IEA
- SRXN1: located in, EXP PMID:15448164; IEA
- SRY: located in, EXP PMID:15297880; EXP PMID:19349578; IEA
- SSB: located in, IDA PMID:17308035
- SSH1: is active in, IBA | located in, IDA PMID:14645219
- SSUH2: located in, IDA PMID:20205943; IEA
- ST13: located in, TAS PMID:8721986; IEA
- STAB2: located in, EXP PMID:17145755; IEA
- STAM2: located in, IDA; IEA
- STAMBP (STAM binding protein): located in, EXP PMID:17261583; IEA
- STAP1: located in, IDA PMID:17936702; IEA
- STARD3: located in, TAS PMID:9139840
- STARD4: is active in, EXP PMID:21900492 | located in, IDA PMID:21767660; IEA
- STARD9: is active in, IBA | located in, IDA PMID:22153075; IEA
- STAT1: is active in, IBA | located in, IDA PMID:10692450; IDA PMID:10973496; EXP PMID:15322115; IDA PMID:15825084; 7 more
- STAT2: is active in, IBA | located in, EXP PMID:11150296; EXP PMID:23139419; EXP PMID:27782195; IEA
- STAT3 (signal transducer and activator of transcription 3): is active in, IDA PMID:12743296; IBA | located in, IDA PMID:15653507; IDA PMID:16285960; IDA PMID:17360477; IDA PMID:18234692; 6 more
- STAT5A: is active in, IBA | located in, EXP PMID:15534001; IEA
- STAT5B (signal transducer and activator of transcription 5B): is active in, IBA | located in, IDA PMID:29844444; ISS; IEA
- STAU1 (staufen double-stranded RNA binding protein 1): located in, IDA PMID:19029303; IDA PMID:22978549; IEA
- STC1: located in, IDA (part of cardiac muscle cell) PMID:12663264
- STEAP3: located in, IDA PMID:25468996
- STEEP1: located in, IDA PMID:32690950; IEA
- STH: located in, IDA PMID:16186110; IEA
- STIL: located in, IDA PMID:22020124; IDA PMID:22349705
- STK11: is active in, IBA | located in, IDA PMID:11430832; IDA PMID:12805220; IDA PMID:14517248; IDA PMID:17216128; 3 more
- STK11IP: is active in, IBA | located in, IDA PMID:11741830; IEA
- STK24 (serine/threonine kinase 24): is active in, IBA | located in, IDA PMID:12107159; IDA PMID:25468996; TAS PMID:27807006; IEA
- STK25: is active in, IBA | located in, IDA PMID:22652780; IEA
- STK26: is active in, IBA | located in, IDA PMID:17360971; IDA PMID:22291017; IDA PMID:27807006; IEA
- STK3 (serine/threonine kinase 3): is active in, IDA PMID:35429439; IBA | located in, IDA PMID:19525978; IDA PMID:21145499; EXP PMID:29063833; IEA
- STK36: is active in, IBA | located in, IDA PMID:10806483; IEA
- STK38 (serine/threonine kinase 38): located in, IDA PMID:17906693; IDA PMID:25468996; EXP PMID:7761441; IEA
- STK38L: is active in, IC PMID:35670107 | located in, IDA PMID:15037617; IEA
- STK4 (serine/threonine kinase 4): is active in, IDA PMID:35429439; IBA | located in, IDA PMID:17932490; IDA PMID:19525978; IDA PMID:21512132; IEA
- STMN2: is active in, IBA | located in, IDA PMID:21215777; IEA
- STOX1: is active in, IBA | located in, IDA (existence overlaps interphase) PMID:22253775; IEA
- STRADA: located in, IDA PMID:12805220; IDA PMID:14517248; IEA
- STRADB (STE20 related adaptor beta): located in, IDA PMID:14517248; IEA
- STRAP: located in, IDA (part of epithelial cell; part of mucosa of stomach) PMID:17929853; IEA
- STRIP2: located in, IDA PMID:21834987; IEA
- STRN3: located in, IDA PMID:18434427; IEA
- STRN4: is active in, IDA PMID:32640226 | located in, IEA
- STUB1: is active in, IBA | located in, IDA PMID:10330192; IDA PMID:16831871; EXP PMID:17369820; EXP PMID:23973223; 3 more
- STX16 (syntaxin 16): located in, IDA PMID:9587053; IEA
- STX1B: located in, IDA (existence overlaps mitotic cell cycle) PMID:18691641
- STYX: is active in, IBA | located in, IDA PMID:23847209; IEA
- SUFU: is active in, IDA PMID:10559945; IBA | located in, IDA PMID:10564661; NAS PMID:10564661; IDA PMID:10806483; IMP PMID:28965847; 1 more
- SULT1A1: is active in, IBA | located in, EXP PMID:8093002; IEA
- SULT1A3: is active in, IBA | located in, EXP PMID:8093002; IEA
- SULT1B1: is active in, IBA | located in, EXP PMID:9443824; EXP PMID:9463486; IEA
- SULT1C2 (sulfotransferase family 1C member 2): is active in, IBA | located in, TAS PMID:9169148; IEA
- SULT2A1: is active in, IBA | located in, EXP PMID:2268288; IEA
- SULT2B1 (sulfotransferase family 2B member 1): is active in, IBA | located in, TAS PMID:9799594
- SUMO1: located in, EXP PMID:12383504; EXP PMID:9162015; IEA
- SVEP1: located in, EXP PMID:16206243; IDA PMID:27892606; IEA
- SVIL: is active in, IBA | located in, IDA PMID:12711699
- SWAP70: is active in, IBA | located in, EXP PMID:10681448; IDA PMID:25468996; IEA
- SYK: is active in, ISS | located in, IDA PMID:23071339; IEA
- SYMPK (symplekin scaffold protein): located in, IDA PMID:8769423
- SYNCRIP: located in, EXP PMID:35538151; IEA
- SYNE1: located in, IDA PMID:11792814
- SYNE2: located in, IDA PMID:15671068 | part of, IDA PMID:12118075
- SYNJ2 (synaptojanin 2): is active in, IBA | located in, EXP PMID:11084340; IEA
- SYNRG: located in, TAS PMID:10477754; ISS; IEA
- SYT1: located in, IDA PMID:24327345; ISS; IEA
- SYTL2 (synaptotagmin like 2): located in, IDA PMID:18812475; IEA
- TAB1: is active in, IDA PMID:34017102
- TAB2: is active in, IDA PMID:10882101; IDA PMID:36681779
- TACC1: located in, EXP PMID:14767476; EXP PMID:20078863; IEA
- TACC2: located in, EXP PMID:10749935; IEA
- TAF10: located in, IDA PMID:15870280
- TAF15: located in, IDA PMID:19124016; IEA
- TAF4B (TATA-box binding protein associated factor 4b): located in, EXP PMID:11567023; EXP PMID:16088961; IEA
- TAF8: located in, EXP PMID:35759269; IEA
- TALDO1: located in, TAS PMID:16130169; IEA; ISS
- TANGO2: located in, IDA PMID:31276219; EXP PMID:32909282; EXP PMID:36961129; IEA
- TANK: is active in, IDA PMID:21931631 | located in, IEA
- TAOK3: is active in, IBA | located in, EXP PMID:13679851; IEA
- TARBP2: is active in, IBA | located in, IDA PMID:17452327; IEA
- TARDBP (TAR DNA binding protein): located in, EXP PMID:18957508; EXP PMID:23398327; EXP PMID:30464263; IEA
- TASL: located in, EXP PMID:31092820; IEA
- TAX1BP1: is active in, IDA PMID:28898289 | located in, EXP PMID:30909570; IEA
- TAX1BP3: located in, NAS PMID:10940294; IEA
- TBC1D10B (TBC1 domain family member 10B): located in, EXP PMID:16923811; IEA
- TBC1D17: located in, EXP PMID:22854040; IEA
- TBC1D24: located in, IDA PMID:20727515; IEA
- TBCA: located in, TAS PMID:16130169; IEA
- TBCB: located in, EXP PMID:15831477; IDA PMID:22777741; IEA
- TBCC: is active in, IBA | located in, IDA PMID:12417528; IEA
- TBCK: located in, EXP PMID:23977024; IDA PMID:24576458; IEA
- TBK1 (TANK binding kinase 1): is active in, IDA PMID:14703513; IBA | located in, EXP PMID:15485837; IDA PMID:21813773; IDA PMID:29251827; EXP PMID:32298923; 1 more
- TBPL2: located in, IDA PMID:14634207; IEA
- TBX5: located in, IDA PMID:14519429; TAS PMID:20299672; IDA PMID:29174768; IEA
- TCF12: located in, IDA (part of embryonic stem cell; part of endoderm) PMID:21828274
- TCF3: located in, IDA PMID:12435739; IDA (part of embryonic stem cell; part of endoderm) PMID:21828274
- TCHP: located in, IDA PMID:18931701; IEA
- TCIM: located in, IDA PMID:16424001; IDA PMID:17603013; EXP PMID:25985737; IEA
- TCP11L2: part of, ISS
- TDP1: located in, IDA PMID:17948061; IEA
- TDP2: is active in, IBA | located in, IDA PMID:22908287; IEA
- TDRD3: located in, EXP PMID:18632687; IEA
- TDRD9: is active in, IBA | located in, IDA PMID:28536242; IEA
- TDRP: located in, IDA PMID:20170638; EXP PMID:27069551; IEA
- TELO2 (telomere maintenance 2): located in, IDA PMID:20864032; IDA PMID:23263282; IEA
- TENT4A: located in, EXP PMID:23376078; IEA
- TENT4B: located in, EXP PMID:18172165; IDA PMID:28383716; IEA
- TENT5B: located in, IDA PMID:32009146; IEA
- TENT5C: located in, IDA PMID:28931820; IEA
- TEP1 (telomerase associated protein 1): located in, IDA PMID:7876352
- TEPSIN: located in, IDA PMID:22472443; IDA PMID:26542808
- TERF2IP: located in, IDA PMID:23178297; ISS; IEA
- TESC: is active in, IBA | located in, IDA PMID:18321853; IDA PMID:19345287; IDA PMID:21553168; IEA
- TESK1: is active in, IBA | located in, IDA PMID:15584898; IEA
- TESPA1: located in, EXP PMID:22561606; EXP PMID:23501103; ISS; IEA
- TEX44: located in, IDA PMID:26168773; IEA
- TFDP1: located in, IDA PMID:17062573; ISS; IEA
- TFDP3: located in, IDA PMID:17062573; IEA
- TFE3: located in, IDA PMID:22692423
- TFEB: located in, IDA PMID:19556463; IDA PMID:27278822; IEA
- TFF3: located in, EXP PMID:10824705; EXP PMID:8454642; IEA
- TFG: located in, NAS PMID:7565764
- TGFB1: located in, IDA PMID:18040277; IEA
- TGM3: located in, IDA PMID:12850301; IDA PMID:27866708; IEA
- TGM4 (transglutaminase 4): located in, IDA PMID:20596668
- TGM6: is active in, IBA | located in, IDA PMID:23206699; IDA PMID:25253745; IDA PMID:29053796; IEA
- TGS1: located in, IDA PMID:12943661; IEA
- TH: is active in, IBA | located in, IDA PMID:10907721; IDA PMID:21392500; ISS; IEA
- THAP11 (THAP domain containing 11): located in, EXP PMID:37148549; IEA
- THEM4: located in, EXP PMID:19604401; IEA
- THOC1: located in, IDA PMID:15358532; IEA
- THOC2: located in, IDA PMID:29851191; IEA
- THOC5: located in, EXP PMID:19059247; IEA
- THOC7: located in, IDA PMID:12951069; IEA
- THUMPD3: located in, IDA PMID:34669960; IDA PMID:34948388; IEA
- TIA1: located in, EXP PMID:17488725; IDA PMID:24965446; IDA PMID:7488725; IEA
- TICAM2: located in, EXP PMID:25825441; IEA
- TIFA: is active in, IBA | located in, IDA PMID:22566686; IEA
- TIFAB: is active in, IDA PMID:26458771 | located in, IDA PMID:32101751
- TIGAR: located in, IDA PMID:23185017; IDA PMID:25928429; IEA
- TIPE2: is active in, IBA | located in, EXP PMID:21459448; EXP PMID:27043859; EXP PMID:32460619; IEA
- TIPE3 (TNF alpha induced protein 8 like 3): is active in, IBA | located in, IDA PMID:25479791; IEA
- TIPIN: located in, EXP PMID:17102137; EXP PMID:17141802; IEA
- TIRAP: is active in, IBA | located in, IDA PMID:19948740; IEA
- TJP1: located in, IDA PMID:11734628
- TLE6: located in, EXP PMID:25542835; IDA PMID:25542835; EXP PMID:37922900; IEA
- TLN2: is active in, IBA | located in, EXP PMID:27223613; IEA
- TLR2: located in, IDA PMID:19740627
- TLR3: located in, IDA PMID:19740627
- TLR4: located in, IDA PMID:19740627; IPI with CD36, TLR6 (part of monocyte; coincident with amyloid-beta polypeptide 42; existence overlaps endocytosis; part of monocyte; coincident with oxidised LDL) PMID:20037584
- TLR7: located in, IDA PMID:19740627
- TLR9: located in, IDA PMID:19740627
- TMBIM6: located in, IDA PMID:9660918
- TMC6: located in, IDA PMID:12426567
- TMC8: located in, IDA PMID:12426567
- TMEM127 (transmembrane protein 127): located in, IDA PMID:20154675; EXP PMID:21156949; IEA
- TMEM131L: located in, IDA PMID:23690469; IEA
- TMEM18: located in, EXP PMID:18559506; EXP PMID:21980424; IEA
- TMEM196: located in, IDA PMID:36355209; IEA
- TMEM209: located in, EXP PMID:22719065; IEA
- TMEM250: located in, IDA PMID:21667337; IEA
- TMEM258: located in, IDA PMID:12427278; IDA PMID:28716842; IEA
- TMEM41B: located in, EXP PMID:33338421; IEA
- TMEM72: located in, EXP PMID:37293153; IDA PMID:37293153; IEA
- TMEM86B: located in, IDA PMID:21515882; IEA
- TMEM8B: located in, EXP PMID:17641538; IEA
- TMIGD1: located in, IDA PMID:26342724; IEA
- TMPRSS13: located in, EXP PMID:28710277; IEA
- TMSB4X: located in, IDA (part of corneal epithelial cell) PMID:21343177
- TNFAIP1: located in, IDA PMID:19637314; IEA
- TNFAIP8: is active in, IBA | located in, IDA PMID:14724590; IEA
- TNFRSF8: located in, EXP PMID:8839832; IEA
- TNFSF13: located in, IDA (part of visceral abdominal adipose tissue) PMID:19828625
- TNFSF13B: located in, IDA (part of adipose tissue) PMID:19828625
- TNIK: is active in, IBA | located in, IDA PMID:15342639; IDA PMID:19061864; IEA
- TNIP2: is active in, IEA | located in, EXP PMID:12595760; IEA
- TNK1: located in, IDA PMID:10873601; IEA
- TNK2: located in, IDA PMID:20979614
- TNKS: is active in, IBA | located in, EXP PMID:10523501; EXP PMID:21799911; EXP PMID:22864114; IEA
- TNKS2: is active in, IBA | located in, IDA PMID:11278563; IEA
- TNNI3K: is active in, IBA | located in, IDA PMID:12721663; IDA PMID:18205602; IEA
- TNPO1: is active in, IBA | located in, TAS PMID:9144189; IEA
- TNPO2 (transportin 2): is active in, IBA | located in, TAS PMID:9298975; IEA
- TNPO3 (transportin 3): located in, EXP PMID:10713112; IEA
- TNS2: located in, EXP PMID:22019427; EXP PMID:25101860; IEA
- TOE1: located in, IDA PMID:17178830
- TOLLIP: is active in, IBA | located in, IC PMID:11441107; EXP PMID:31263572; IEA
- TOM1: located in, IDA PMID:14563850; EXP PMID:14613930; IDA PMID:15047686; IDA PMID:16412388; 3 more
- TOM1L1 (target of myb1 like 1 membrane trafficking protein): located in, IDA PMID:16412388; IEA
- TONSL: located in, TAS PMID:7738005; IEA
- TOP2A: located in, IDA PMID:9155056; IEA
- TP53 (tumor protein p53): located in, IDA PMID:14744935; EXP PMID:15340061; IDA PMID:15340061; IDA PMID:16131611; 13 more
- TP53BP1: located in, IDA PMID:9748285
- TP53BP2: located in, IDA PMID:10646860; IDA PMID:14985081; TAS PMID:15782125; IDA PMID:19377511; 1 more
- TP53I13: is active in, IBA | located in, IDA PMID:14767535; IEA
- TP53RK: located in, IDA PMID:28805828; IEA
- TP53TG3: located in, IDA PMID:10534768; IEA
- TP63: located in, IDA PMID:10657951
- TPD52: is active in, IBA | located in, IDA PMID:15576473; IDA PMID:16112108
- TPD52L1: is active in, IBA | located in, IDA PMID:12963375; IDA PMID:16112108
- TPD52L2: is active in, IBA | located in, IDA PMID:16112108
- TPP2 (tripeptidyl peptidase 2): located in, TAS PMID:9974389; IEA
- TPPP: located in, IDA PMID:18028908; IEA
- TPPP3: located in, EXP PMID:30667362; IEA
- TPR: located in, IDA PMID:11952838; IDA PMID:12802065; IEA
- TPRKB: located in, IDA PMID:28805828
- TPRN: located in, IDA PMID:23213405; IEA
- TPT1: located in, IDA PMID:15162379; TAS PMID:16130169; IEA
- TPTE2: located in, EXP PMID:11716755; IDA PMID:11716755; IEA
- TRADD (TNFRSF1A associated via death domain): located in, IDA PMID:11684708; IDA PMID:22510408; IEA
- TRAF1: is active in, IBA | located in, TAS PMID:8069916; IEA
- TRAF2: is active in, IDA PMID:15383523; IDA PMID:19150425; IBA | located in, IEA
- TRAF3: is active in, IDA PMID:26456228; IBA | located in, EXP PMID:25847972; EXP PMID:34011520; IEA
- TRAF3IP2: is active in, IC PMID:20554964 | located in, IEA
- TRAF4: is active in, IBA | located in, IDA PMID:16157600; EXP PMID:32268273; IEA
- TRAF5 (TNF receptor associated factor 5): is active in, IDA PMID:15121867; IBA | located in, IEA
- TRAF6: is active in, IC PMID:19675569; IDA PMID:22851693; IDA PMID:23015697; IDA PMID:26456228; 2 more | located in, IDA PMID:16378096; IDA PMID:18093978; EXP PMID:23514740; EXP PMID:24586164; 1 more
- TRAF7: is active in, IDA PMID:21518757 | located in, EXP PMID:37086853; IEA
- TRAK1: located in, EXP PMID:18986759; IDA PMID:19528298; IEA
- TRAK2: located in, ISS; IEA; ISS PMID:12034717
- TRAPPC1: located in, NAS PMID:27066478; IEA
- TRAPPC10: located in, NAS PMID:27066478
- TRAPPC11: located in, NAS PMID:27066478
- TRAPPC12: located in, NAS PMID:27066478
- TRAPPC13: located in, NAS PMID:27066478
- TRAPPC14: located in, EXP PMID:31467083; IEA
- TRAPPC2: located in, EXP PMID:20498720; NAS PMID:27066478; IEA
- TRAPPC2B: located in, NAS PMID:27066478; ISS; IEA
- TRAPPC2L (trafficking protein particle complex subunit 2L): located in, NAS PMID:27066478; IEA
- TRAPPC3: located in, NAS PMID:27066478
- TRAPPC4: located in, NAS PMID:27066478; IEA
- TRAPPC5: located in, NAS PMID:27066478
- TRAPPC6A (trafficking protein particle complex subunit 6A): located in, NAS PMID:27066478
- TRAPPC6B: located in, NAS PMID:27066478
- TRAPPC8: located in, NAS PMID:27066478
- TRAPPC9: located in, NAS PMID:27066478; IEA
- TRDMT1: located in, IDA PMID:16424344; IEA
- TREML1: located in, EXP PMID:15100151; IEA
- TRIB1: located in, IDA PMID:17452330
- TRIM10: is active in, IBA | located in, EXP PMID:33811647; ISS; IEA
- TRIM11: is active in, IBA | located in, EXP PMID:16904669; IDA PMID:18248090; IEA
- TRIM13: is active in, IBA | located in, IDA PMID:11331580; IEA
- TRIM14: is active in, IDA PMID:35145029; IBA | located in, IDA PMID:11331580; IEA
- TRIM15: is active in, IBA | located in, EXP PMID:34142270; EXP PMID:34871740; IEA
- TRIM16: located in, IDA PMID:11919186; IDA PMID:16575408; EXP PMID:27693506; IDA PMID:9817599; 1 more
- TRIM17: is active in, IBA | located in, EXP PMID:27562068; IEA
- TRIM2: located in, IDA PMID:11331580; EXP PMID:36481767; IEA
- TRIM21: is active in, IC PMID:36359729; IBA | located in, IDA PMID:16316627; EXP PMID:17156811; IDA PMID:18845142; EXP PMID:26347139; 2 more

GO term: cytoplasm
The contents of a cell excluding the plasma membrane and nucleus, but including other subcellular structures.
Identifier: GO:0005737
Parent terms: is a cellular anatomical structure; part of intracellular anatomical structure
Child terms with annotated genes: cytoplasmic ubiquitin ligase complex (13); protein phosphatase type 1 complex (23); cytoplasmic exosome (RNase complex) (14); cytoplasmic cyclin-dependent protein kinase holoenzyme complex (2); phagophore assembly site (36); polkadots (2); mitochondrion (1761); vacuole (912); endoplasmic reticulum (2141); endoplasmic reticulum-Golgi intermediate compartment (140); Golgi apparatus (1578); cytosol (5163); eukaryotic translation initiation factor 2 complex (5); eukaryotic translation initiation factor 2B complex (5); eukaryotic translation initiation factor 3 complex (16); eukaryotic translation elongation factor 1 complex (5); nascent polypeptide-associated complex (5); cytoplasmic microtubule (121); neurofilament (12); cell cortex (325); acetolactate synthase complex (1); phosphorylase kinase complex (5); protein farnesyltransferase complex (2); Rab-protein geranylgeranyltransferase complex (4); phenylalanine-tRNA ligase complex (2); eukaryotic translation initiation factor 4F complex (13); sarcoplasm (87); glutamate-cysteine ligase complex (2); translation release factor complex (3); membrane coat (96); SNARE complex (46); SCAR complex (11); PAN complex (2); cytoplasmic vesicle (2624); N-terminal protein acetyltransferase complex (10); G-protein beta/gamma-subunit complex (2); mitochondrial cloud (1); Atg12-Atg5-Atg16 complex (6); proteasome storage granule (19); methylosome (14); pICln-Sm protein complex (6); SMN-Sm protein complex (18); Scrib-APC-beta-catenin complex (2); keratohyalin granule (4); cytoplasmic ribonucleoprotein granule (249); UFD1-NPL4 complex (2); microbody (149); glycogen granule (4); RAVE complex (4); contractile muscle fiber (251); multi-eIF complex (2); translation initiation ternary complex (1); tricarboxylic acid cycle heteromeric enzyme complex (14); electron transfer flavoprotein complex (2); pyruvate dehydrogenase (lipoamide) phosphatase complex (2); perinuclear region of cytoplasm (754); signal recognition particle (162); Ski complex (3); germ plasm (28); phagophore (3)
